Organism: Homo sapiens
Source: DGIdb

Targets (8):
- CD40 (CD40 molecule): NCI
- IL15 (interleukin 15): NCI
- PIK3CG (phosphatidylinositol-4,5-bisphosphate 3-kinase catalytic subunit gamma): NCI
- MLANA (melan-A): NCI
- CDKN1B (cyclin dependent kinase inhibitor 1B): NCI
- ADAMTSL4-AS1 (ADAMTSL4 antisense RNA 1): NCI
- ITGAL (integrin subunit alpha L): NCI
- CD83 (CD83 molecule): NCI

Compound: RECOMBINANT CD40-LIGAND
